PFOCR Pathway Figure Associations 2024
Organism: Homo sapiens
Source: Harmonizome
Sets of genes/proteins extracted from pathway figures in research publications using optical character recognition, updated for 2024

## PMC2967651__F1
A model for interplay between alloimmunity and autoreactivity in graft rejection (Pathway Figure Optical Character Recognition, )
Genes: APCS, IFNG, IL2, TH

## PMC3189826__F7
Signaling pathways leading to 3D invasion of ErbB2 transformed MCF10 cells over-expressing p130Cas (Pathway Figure Optical Character Recognition, )
Genes: ERBB2, MTOR, RAC1

## PMC2730725__F1
Nm23-H1suppression of tumor metastasis may depend on at least three pathways (Pathway Figure Optical Character Recognition, )
Genes: L1CAM, SET, STRAP

## PMC3193452__F1
Regulated necrosis in the intestine of FADDIEC-KO mice (Pathway Figure Optical Character Recognition, )
Genes: CYLD, FADD, IL1B, MYD88, TNF

## PMC2783837__F2
TRAIL-R1/-R2 apoptotic signaling pathway (Pathway Figure Optical Character Recognition, )
Genes: BID, FADD, XIAP

## PMC2732336__F1
Outline of the major cell surface receptor-mediated signaling pathways important in the differentiation, survival, and function of melanocytes (Pathway Figure Optical Character Recognition, )
Genes: BAD, CDH2, CTNNB1, GSK3B, MTOR, PTEN

## PMC3234798__F9
miR-26a pathway in the initiation of ASMC hypertrophy (Pathway Figure Optical Character Recognition, )
Genes: CTDSP2, EGR1, GSK3B, TH

## PMC2742684__F1
Key signaling pathways between amino acids, inflammatory cytokines, and tumor-specific factors gr1Amino acids stimulate muscle protein synthesis through the mTOR pathway (Pathway Figure Optical Character Recognition, )
Genes: EIF4E, ELF2, MTOR, MYOD1

## PMC2733936__F1
Targeting the ASK1/MKK4/JNK pathway upstream of mitochondrial prodeath signaling (Pathway Figure Optical Character Recognition, )
Genes: BAD, BAX, BID, FASLG, TRAF2, XIAP

## PMC3193242__F7
The cross-talk between IKK family members in the MyD88 signaling pathway (Pathway Figure Optical Character Recognition, )
Genes: TAB2, TAB3, TANK, TBK1, TRAF6

## PMC2921612__F1
Molecular Diagnosis and Therapy of Kidney Cancer (Pathway Figure Optical Character Recognition, )
Genes: EGFR, MTOR, TGFA, VHL

## PMC3110895__F4
Modeled miRNA mediated pathways in the pathogenesis of lung fibrosis (Pathway Figure Optical Character Recognition, )
Genes: APC, BAX, FAS, TNF

## PMC2731267__F1
Some putative molecular mechanisms that underlie the antineoplastic activity of mesalazine (Pathway Figure Optical Character Recognition, )
Genes: APC, EGFR

## PMC2720436__F1
Hippo pathway, a vital growth regulator of cell proliferation and apoptosis was initially identified by mosaic screens in Drosophila melanogaster (,) (Pathway Figure Optical Character Recognition, )
Genes: BIRC2, BIRC5, LATS1, MCL1, MST1

## PMC2974067__F1
Signaling pathways that regulate longevity in C (Pathway Figure Optical Character Recognition, )
Genes: AKT1, AKT2, KRI1, PDK1, SGK1

## PMC2896553__F6
DISTINCT SPECTRUM OF COPY NUMBER ABERRATIONS IN PAEDIATRIC HIGH GRADE GLIOMAS (Pathway Figure Optical Character Recognition, )
Genes: ATM, NRAS, PEPE, PSCA, SPEN

## PMC3177269__F4
Proposed model for a common symbiotic signaling pathway between actinorhizal plants and legumes (Pathway Figure Optical Character Recognition, )
Genes: NIN, NUP133, NUP85

## PMC2921605__F1
PIK3/Akt/mTOR Pathway (Pathway Figure Optical Character Recognition, )
Genes: EIF4E, MTOR, PDK1, PTEN

## PMC2720065__F8
Proposed signaling pathway of mmLDL-induced, TLR4/Syk-dependent ROS generation and proinflammatory cytokine expression (Pathway Figure Optical Character Recognition, )
Genes: CD14, MYD88, SYK, TLR4

## PMC3061395__F10
The bifurcating parallel signal transduction pathways downstream of the IL-13R that regulate 15-LO gene expression in primary human monocytes (Pathway Figure Optical Character Recognition, )
Genes: EGR1, IL13RA1, JAK2, STAT3, TYK2

## PMC3242418__F1
HER 2: Biology, Detection, and Clinical Implications (Pathway Figure Optical Character Recognition, )
Genes: AR, EGF, HRG, TF, TGFA

## PMC2768836__F1
Role of clathrin adaptor proteins in melanosome biogenesis (Pathway Figure Optical Character Recognition, )
Genes: EEA1, KIF13A, TF

## PMC2782690__F3
Is cancer a disease of abnormal cellular metabolism? (Pathway Figure Optical Character Recognition, )
Genes: CIT, F2, MYC, TIGAR

## PMC3185585__F1
Remodeling the cellular secretory pathway to support enterovirus replication (Pathway Figure Optical Character Recognition, )
Genes: ARF1, ART1, GBF1

## PMC2756763__F1
Aromatase: synthesis of estrogen in postmenopausal women and its inhibition by aromatase inhibitors (Pathway Figure Optical Character Recognition, )
Genes: CYP19A1, HSD17B1, STS

## PMC3234318__F1
OB inhibition by MM cells (Pathway Figure Optical Character Recognition, )
Genes: BMP2, CCL3, HGF, IL27, IL3, IL7

## PMC2710681__F4
Model describing TLS across CPD in human cells (Pathway Figure Optical Character Recognition, )
Genes: POLG, POLK, POLM

## PMC2874340__F1
Folate cycle, methionine cycle, and transsulfuration pathway (Pathway Figure Optical Character Recognition, )
Genes: BHMT, CBS, MTHFR

## PMC3070842__F1
Lessons on transcriptional control from the serum response network (Pathway Figure Optical Character Recognition, )
Genes: EGR1, FOS, HMGN1, IFNG, NUP50, SRF

## PMC3180925__F1
Wnts signal through a "canonical" pathway involving Beta-catenin mediated transcriptional regulation (at left) and through "non-canonical" pathways involving calcium and Rac/JNK-mediated signaling (at right) (Pathway Figure Optical Character Recognition, )
Genes: APC, CTNNB1, FAS, WNT5A

